# ribosomal large subunit binding

Organism: Macaca mulatta
Source: Gene Ontology annotations
Aspect: molecular function
Evidence codes: IBA biological aspect of ancestor; IEA electronic annotation

Binding to a large ribosomal subunit.

Genes annotated directly (6):
- LTN1 (listerin E3 ubiquitin protein ligase 1): enables, IBA
- EIF6 (eukaryotic translation initiation factor 6): enables, IEA; IBA
- NMD3 (NMD3 ribosome export adaptor): enables, IEA; IBA
- MRRF (mitochondrial ribosome recycling factor): enables, IBA
- A0A1D5QBC4: enables, IBA
- NEMF (nuclear export mediator factor): enables, IBA; IEA

Genes annotated directly: enables, IEA (6):
- CPSF6 (cleavage and polyadenylation specific factor 6)
- DHX33 (DEAH-box helicase 33)
- MTRFR (mitochondrial translation release factor in rescue)
- NPM1 (nucleophosmin 1)
- OLA1 (Obg like ATPase 1)
- ZNF574 (zinc finger protein 574)

Further genes annotated to more specific terms (6):
- GTPBP10 (GTP binding protein 10)
- MALSU1 (mitochondrial assembly of ribosomal large subunit 1)
- MPV17L2 (MPV17 mitochondrial inner membrane protein like 2)
- MRM2 (mitochondrial rRNA methyltransferase 2)
- MTERF4 (mitochondrial transcription termination factor 4)
- MTG2 (mitochondrial ribosome associated GTPase 2)

Identifier: GO:0043023
Parent terms: is a ribosome binding
Child terms with annotated genes: mitochondrial large ribosomal subunit binding (6)
